GO term: axon extension
Species: Xenopus laevis
Database: Gene Ontology annotations
Description: Long distance growth of a single axon process involved in cellular development.
Identifier: GO:0048675
Synonyms: axon extension involved in development
Parent terms: is a neuron projection extension; part of axonogenesis
Aspect: biological process
Evidence codes: IMP mutant phenotype

Genes annotated directly (1):
- rab5a.L (RAB5A, member RAS oncogene family L homeolog): acts upstream of or within, IMP (occurs in retinal ganglion cell) PMID:30612743
